Organism: Homo sapiens
Source: Probes & Drugs

Targets (14):
- FBXO3 (F-box protein 3): biochemical pActivity 4.8
- FFP: biochemical pActivity 4.5
- FUT7 (fucosyltransferase 7): biochemical pActivity 5.1
- GAA (alpha glucosidase): biochemical pActivity 4.9
- GFER (growth factor, augmenter of liver regeneration): biochemical pActivity 5.31
- KDM4E (lysine demethylase 4E): biochemical pActivity 4.8
- L3MBTL1 (L3MBTL histone methyl-lysine binding protein 1): biochemical pActivity 4.4
- LMNA (lamin A/C): biochemical pActivity 4.6
- NFKB1 (nuclear factor kappa B subunit 1): cellular pActivity 4.99
- NFKB2 (nuclear factor kappa B subunit 2): cellular pActivity 4.99
- POLB (DNA polymerase beta): biochemical pActivity 4.5
- RELA (RELA proto-oncogene, NF-kB subunit): cellular pActivity 4.99
- TDP1 (tyrosyl-DNA phosphodiesterase 1): biochemical pActivity 5.45
- XDH (xanthine dehydrogenase): biochemical pActivity 4.81

Compound: Methyl Gallate
